negative regulation of G2/MI transition of meiotic cell cycle
Drosophila melanogaster, Gene Ontology annotations

Any signaling pathway that decreases or inhibits the activity of a cell cycle cyclin-dependent protein kinase to modulate the switch from G2 phase to MI phase of the meiotic cell cycle.

Identifier: GO:0110031
Parent terms: is a regulation of G2/MI transition of meiotic cell cycle; is a negative regulation of meiotic cell cycle phase transition; is a negative regulation of cell cycle G2/M phase transition
Regulates: negatively regulates G2/MI transition of meiotic cell cycle
Aspect: biological process
Evidence codes: IBA biological aspect of ancestor

Genes annotated directly (1):
- Myt1 (Myt1): involved in, IBA
